Set: THAP1
Species: Homo sapiens
Database: Harmonizome dataset Pathway Commons Protein-Protein Interactions
Description: THAP domain containing, apoptosis associated protein 1. The protein encoded by this gene contains a THAP domain, a conserved DNA-binding domain. This protein colocalizes with the apoptosis response protein PAWR/PAR-4 in promyelocytic leukemia (PML) nuclear bodies, and functions as a proapoptotic factor that links PAWR to PML nuclear bodies. Alternatively spliced transcript variants encoding distinct isoforms have been observed. [provided by RefSeq, Jul 2008] (NCBI Entrez Gene Database, 55145)
Link: http://www.ncbi.nlm.nih.gov/gene/55145
Set type: interacting protein
Association: protein-protein associations from low-throughput or high-throughput protein-protein interaction data
Measurement: association by data aggregation

Genes (519):
MRE11, USP10, EIF3G, BRD4, RACGAP1, RFC5, DDX39A, RPS6KA4, PDLIM7, IPO9, EPB41L3, RUVBL2, MACF1, NF1, TUBA1C, ANAPC2, RBBP5, ITPK1, DNM2, FUS, ELF2, NUDC, GCN1, HSP90AB1, EIF3I,
FAF1, CDC27, OXSR1, TBL1XR1, KIF11, RFX5, SPTBN1, DIAPH1, HNRNPM, NDC80, SNRNP70, RANGAP1, ZNF638, SNRPD3, CCT8, VPS33B, MED12, TLN1, ANLN, TMOD3, PPFIA1, SF3B2, CUL1, IQGAP1, UBE2S,
CDKN2AIP, STAB1, CWC15, COPG1, SCAF8, DDX17, MYH9, CTNND1, MSH2, MYO15B, PSMD13, RFC4, GEMIN6, INTS8, ROCK2, MTA2, CHEK1, MED16, ARID1A, CCT5, EIF4A2, NKAP, MDN1, RPLP0, WDR33,
HSPA8, INTS6, UMPS, HLTF, EXOC7, DDX5, PRPF3, CLASP1, BUB3, HNRNPK, TCP1, POLD1, INTS3, EWSR1, COPB2, BCLAF1, ANXA7, AKAP8, TPX2, RPL31, PRPF19, SNX2, SIN3A, RBBP4, TRIP13,
KPNA2, HNRNPA2B1, EEF1A1, TLN2, AP2B1, NONO, TSG101, EHMT1, RBM45, HSPA5, SF3A3, DDB1, SMARCD1, RFC3, TUBGCP4, CPSF2, TUBGCP3, SNRPA1, CDK9, DEPDC7, PRPF8, LAS1L, SNX12, CCT2, PICALM,
SRP72, RPL24, PSMC6, CARD10, NUF2, GTF3C5, LRWD1, SNAPC4, NUP62, C1orf35, FERMT1, HNRNPC, GNB3, CPSF3, STAG2, DDX42, CKAP5, SYMPK, SNRPA, PRCC, PSMC4, UNC45A, RUVBL1, GULP1, PPP2R1A,
ANXA11, GPS2, DTYMK, CSTF3, DNAJA1, SREK1, DYNC1LI2, MAD1L1, VPS36, COPB1, EPPK1, BRD7, CNOT12, PRPF6, CHD1L, SUGT1, HNF4A, PKN2, CHERP, GNAS, SMN2, SEC23A, HNRNPH1, EDC4, PRP4K,
CPSF7, PARVB, PLEC, NUDT21, EIF2S3, PLRG1, PPM1D, DVL2, TNPO1, METTL13, RBM7, RBM17, LIMS1, SMARCE1, PPP1CA, PHF1, RNF130, CSE1L, PAWR, ECT2, ORC2, CLINT1, ACTR2, ZCCHC10, CNOT1,
GTF2I, TARDBP, TRMT1L, BID, PSMC5, DDX47, NCAPD2, DRG1, UBA5, ABCF1, SMARCA5, RBM39, EHD4, ANAPC1, DSP, DYNC1H1, ACTL6A, SF3B3, GTF3C2, CCT6A, LRRC1, SHC1, U2AF1, NFKB2, SMC2,
SRRM1, TRIM21, SETX, FHOD1, EIF4G2, POLR3D, XPO5, WRNIP1, LMNA, COPG2, UBN1, HSP90B1, EXOSC10, ERAL1, LMO7, AFG2A, LENG9, FASN, SRP54, EIF4A1, RFC2, CHD8, NTAQ1, FXR2, PNN,
PSTPIP2, UBE2N, PARVA, SNRNP200, CDC16, ADNP, MED12L, TUBB4B, ERCC6L, EPS8L2, DOCK8, DMAP1, MELK, NIBAN2, EXOC2, SUMO1, TUBGCP2, BTAF1, QKI, HNRNPF, MARK2, MYZAP, PCBP2, SMC4, RANBP2,
HIRA, PHGDH, PSMD1, PCNT, BZW1, RAVER1, WDR18, BRD2, RAD18, CDC73, PSMD12, SRSF7, PSMC3, USP39, BUB1B, BCAS2, RTCB, SMC1A, RAD50, PUM1, POLR1C, MSH6, ORC3, TANC2, HDLBP,
GEMIN4, EIF5B, SEH1L, PCBP1, SSUH2, TUBB, SNRPE, RALYL, PFKP, TAF15, HNRNPU, DIDO1, DDX3X, DDX39B, SEC24C, CNOT10, NBN, EIF3B, NPM1, IPO5, YWHAE, SMCHD1, RPS13, SFI1, USO1,
RBMX, DYNC1LI1, CCT7, SMARCAD1, SRSF1, NUP93, BRD8, UCHL5, SMC3, KNL1, MED4, UBL4A, TPR, SPTAN1, MPP2, NACC1, ARGLU1, PLK1, SCYL2, CCT3, ERCC1, UPF1, PSMC2, HCFC1, SNRPD1,
SRSF4, BUB1, ARFIP1, HELLS, NIPBL, VIM, TAF5L, SNRNP40, USP24, CCNB1, TMPO, EIF2B4, VPS33A, ETF1, PTBP2, DNM1L, SUPT16H, SF3A1, TRAP1, CAPG, PFKM, FANCD2, PSMD2, TXN2, MAP7,
FEN1, EIF2D, RNF32-DT, DDX19A, GSDME, NUP155, PSMC1, PTBP1, SNW1, VPS51, MTREX, SF3B1, CAPZA1, TRUB1, YEATS4, INTS1, ARHGEF2, TNFAIP2, SMARCC1, KIF2C, COPA, HSP90AA1, RALY, CCT4, MYBBP1A,
ENAH, HDAC2, TWF1, UPF2, SENP3, SPEN, NELFB, MTA3, NUP107, CNOT3, ILF2, CDC5L, PRKDC, CTNNA1, AP1B1, GOLGB1, STK24, ELP1, DDX19B, AHNAK, RXRB, NSUN5, PTBP3, RBBP7, NCOR1,
ZNF408, SMARCB1, ZBTB7C, RCOR1, RPS6KB2, RBM4, KANSL1, HDAC1, KDM1A, EXOC5, GATAD2A, EFTUD2, KPNB1, HIC2, HUWE1, EXOC4, STAT3, SMARCC2, IPO7, ARHGEF1, ACTR1A, POLR3E, SCRIB, AURKB, YLPM1,
HAUS7, RFX1, HSPB1, TUBA4A, HBS1L, DOCK5, PSMD3, PSMD11, GMPS, HSPD1, ELAVL1, XRN2, NCAPH, MVP, PELO, ABCF3, RPL22, ANAPC7, BAZ1A, THRAP3, PAK4, MAP2K7, GTPBP1, TUBG1, FANCI,
NAT10, DDX6, RIF1, U2SURP, ACTB, SART1, RPL13, COPS5, SF3A2, OGT, ARCN1, NRG1, UBE2M, TRIM28, GAPDH, EIF4A3, NSF, CDC20, MAGEE2, MATR3, SHROOM3, U2AF2, DDX41, SEPTIN9, ETV6,
KIF4A, LRRC40, DCTN2, TIAL1, EHD1, TRRAP, STRBP, CDC23, KIF21A, ZC3HC1, PARP1, HSPA12A, SFPQ, MAP2K4, HSPA6, HIP1R, RNF17, SRP68, KHDRBS1
